Erb-b2 receptor tyrosine kinases (ERBB)
Homo sapiens, HGNC gene groups

The ErbB family of proteins contains four receptor tyrosine kinases, structurally related to the epidermal growth factor receptor (EGFR), its first discovered member. In humans, the family includes Her1 (EGFR, ErbB1 ), Her2 (Neu, ErbB2), Her3 (ErbB3), and Her4 (ErbB4). The gene symbol, ErbB, is derived from the name of a viral oncogene to which these receptors are homologous: erythroblastic leukemia viral oncogene. Insufficient ErbB signaling in humans is associated with the development of neurodegenerative diseases, such as multiple sclerosis and Alzheimer's Disease, while excessive ErbB signaling is associated with the development of a wide variety of types of solid tumor.

Identifier: HGNC group 1096
Parent terms: subgroup of Receptor tyrosine kinases

Members (4):
- EGFR (epidermal growth factor receptor)
- ERBB2 (erb-b2 receptor tyrosine kinase 2)
- ERBB3 (erb-b2 receptor tyrosine kinase 3)
- ERBB4 (erb-b2 receptor tyrosine kinase 4)
